negative regulation of stem cell population maintenance
Sus scrofa, Gene Ontology annotations

Any process that stops, prevents or reduces the frequency, rate or extent of stem cell population maintenance.

Identifier: GO:1902455
Synonyms: down regulation of stem cell maintenance; down-regulation of stem cell maintenance; downregulation of stem cell maintenance
Parent terms: is a negative regulation of developmental process; is a negative regulation of multicellular organismal process; is a regulation of stem cell population maintenance
Regulates: negatively regulates stem cell population maintenance
Aspect: biological process
Evidence codes: IEA electronic annotation

Genes annotated directly (2):
- WNT9B (Wnt family member 9B): involved in, IEA
- LOXL2 (lysyl oxidase like 2): involved in, IEA
